Organism: Sus scrofa
Source: Gene Ontology annotations
Aspect: biological process
Evidence codes: ISS sequence or structural similarity

Genes annotated directly (1):
- CAPN3 (calpain 3): involved in, ISS

GO term: positive regulation of satellite cell activation involved in skeletal muscle regeneration
Any process that activates, maintains or increases the frequency, rate or extent of activation of satellite cell involved in skeletal muscle regeneration. The activation of satellite cell is the process that initiates satellite cell division by causing it to move from quiescence to the G1 stage of the cell cycle. The cell swells and there are a number of other small changes. The cells then start to divide. Following cell division the cells will differentiate.
Identifier: GO:0014718
Parent terms: is a regulation of satellite cell activation involved in skeletal muscle regeneration; is a positive regulation of skeletal muscle tissue regeneration; is a positive regulation of cell activation
Regulates: positively regulates satellite cell activation involved in skeletal muscle regeneration
